primary coenzyme Q10 deficiency 5
Rattus norvegicus, Rat Genome Database disease ontology annotations

A primary coenzyme Q10 deficiency that has material basis in an autosomal recessive mutation of the COQ9 gene on chromosome 16q21.

Identifier: DOID:0070242
Synonyms: COQ10D5; COQ9-RELATED CONDITION; COQ9-RELATED DISORDERS; encephalopathy-hypertrophic cardiomyopathy-renal tubular disease syndrome; ORDO:319678
Parent terms: is a coenzyme Q10 deficiency disease
Evidence codes: ISO sequence orthology

Genes annotated directly (1):
- Coq9 (coenzyme Q9): ISO from OMIM; ISO from ClinVar PMID:16199547
